Set: ecdysone-mediated induction of salivary gland cell autophagic cell death (GO:0035072)
Species: Drosophila melanogaster
Database: FlyEnrichr library GO Biological Process 2018
Set type: genes annotated to a Gene Ontology biological process

Genes (15):
Utx, EcR, l(3)psg2, rept, rpr, Idh3b, BRWD3, bel, MED24, hid, fkh, br, Pak, l(2)gl, kto
